Abnormal Compact Bone Morphology MP:0003797
Mus musculus, Enrichr library MGI Mammalian Phenotype Level 4 2024

Set type: genes associated with a phenotype
Resource: http://www.informatics.jax.org/

Genes (42):
- Abcb4 (ATP-binding cassette, sub-family B member 4)
- Acp2 (acid phosphatase 2, lysosomal)
- Amer1 (APC membrane recruitment 1)
- Cav1 (caveolin 1, caveolae protein)
- Chad (chondroadherin)
- Col12a1 (collagen, type XII, alpha 1)
- Col1a1 (collagen, type I, alpha 1)
- Col1a2 (collagen, type I, alpha 2)
- Csf1 (colony stimulating factor 1 (macrophage))
- Csf1r (colony stimulating factor 1 receptor)
- Ctsk (cathepsin K)
- Cyp19a1 (cytochrome P450, family 19, subfamily a, polypeptide 1)
- Dmp1 (dentin matrix protein 1)
- Eif2ak3 (eukaryotic translation initiation factor 2 alpha kinase 3)
- Enam (enamelin)
- Fgf23 (fibroblast growth factor 23)
- Fgfr3 (fibroblast growth factor receptor 3)
- Fig4 (FIG4 phosphoinositide 5-phosphatase)
- Fos (Fos proto-oncogene, AP-1 transcription factor subunit)
- Foxn1 (forkhead box N1)
- Ghr (growth hormone receptor)
- Gnptab (N-acetylglucosamine-1-phosphate transferase, alpha and beta subunits)
- Ifitm5 (interferon induced transmembrane protein 5)
- Ighm (immunoglobulin heavy constant mu)
- Il11 (interleukin 11)
- Jak1 (Janus kinase 1)
- Mmp2 (matrix metallopeptidase 2)
- Notch2 (notch 2)
- Ostm1 (osteopetrosis associated transmembrane protein 1)
- Pcolce (procollagen C-endopeptidase enhancer protein)
- Phex (phosphate regulating endopeptidase homolog, X-linked)
- Phospho1 (phosphatase, orphan 1)
- Ppard (peroxisome proliferator activator receptor delta)
- Rrm2b (ribonucleotide reductase M2 B (TP53 inducible))
- Sh3bp2 (SH3-domain binding protein 2)
- Slc4a4 (solute carrier family 4 (anion exchanger), member 4)
- Sost (sclerostin)
- Sqstm1 (sequestosome 1)
- Thra (thyroid hormone receptor alpha)
- Tnfrsf11b (tumor necrosis factor receptor superfamily, member 11b (osteoprotegerin))
- Wwox (WW domain-containing oxidoreductase)
- Zfp467 (zinc finger protein 467)
